Cholecystokinin receptor type A (CCKAR)
Therapeutic Target Database, clinical trial target

Gene: CCKAR
Synonyms: CCKAR; CCK-AR; CCK-A receptor
Class: GPCR rhodopsin
Function: Receptor forcholecystokinin. Mediates pancreatic growth and enzyme secretion, smooth muscle contraction of the gall bladder and stomach. Has a 1000-fold higher affinity for CCK rather than for gastrin. It modulates feeding and dopamine-induced behavior in the central and peripheral nervous system. This receptor mediates its action by association with G proteins that activate a phosphatidylinositol-calcium second messenger system.

Drugs by highest clinical status
Phase 2: proglumide (antagonist); Dexloxiglumide (inhibitor)
Discontinued in Phase 2: Lintitript (antagonist); Tarazepide (antagonist); GI 181771 (agonist); Pranazepide (inhibitor); CE-326597 (agonist)
Discontinued in Phase 1: SSR-125180 (agonist); T-0632 (antagonist); SR-146131 (agonist); UCL-2000; butabindide (agonist)
Preclinical: A-74498 (agonist); FPL-14294 (agonist); A-71378 (agonist); AR-R-1589 (agonist); PD-170292 (agonist); GG-8573 (agonist)
Terminated: A-70276 (modulator); GI-248573 (modulator); A-71623 (modulator); CR-1795 (inhibitor); SR-27950 (modulator); Lorglumide (antagonist); FR-208419 (modulator); IQM-95333 (inhibitor); PD-135666 (inhibitor); SNF-9007 (inhibitor)
Investigative: IQM-97423 (antagonist); Asperlicin (antagonist); Boc-D-Glu-Tyr(SO3H)-Nle-D-Nle-Trp-Nle-Asp-Phe-NH2 (inhibitor); Boc-Tyr(SO3H)-Nle-Gly-Trp-Nle-Asp-Phe-NH2 (inhibitor); Boc-D-Glu-Tyr(SO3H)-Nle-D-Lys-Trp-Nle-Asp-Phe-NH2 (inhibitor); 1-(4-Chloro-phenyl)-3-(3-pentyl-oct-2-enyl)-urea (inhibitor); 1-(4-Chloro-phenyl)-3-(3,3-diphenyl-allyl)-urea (inhibitor); L-740093 (inhibitor); Devazepide (antagonist); Glaxo-11p (agonist); [3H]devazepide (antagonist); VL-1499 (inhibitor); JNJ-17156516 (antagonist); VL-0699 (inhibitor); KSG-504 (antagonist); 2-NAP (antagonist); CR-2345 (inhibitor); Boc-Glu-Tyr(SO3H)-Nle-D-Lys-Trp-Nle-Asp-Phe-NH2 (inhibitor); VL-2799 (inhibitor); JMV180 (agonist); L-736380 (antagonist); L-708474 (inhibitor); VL-0395 (inhibitor); FR-175985 (inhibitor); Boc-cyclo-(Glu-Tyr-Nle-D-Lys)-Trp-Nle-Asp-Phe-NH2 (inhibitor); VL-0494 (inhibitor); 1-(3,3-Diphenyl-allyl)-3-m-tolyl-urea (inhibitor); 3,4-Dichloro-N-(3,3-diphenyl-allyl)-benzamide (inhibitor); SC-50998 (antagonist); PD-140547 (inhibitor); PD-138915 (inhibitor); GW-5823 (agonist); PD-136621 (inhibitor); CCK-33 (agonist); Tetragastrin (inhibitor); PD-140548 (inhibitor); CI-1015 (antagonist); Asp-Tyr(OSO3H)-Met-Gly-Trp-Met-Asp-Phe (inhibitor); PD-135158 (antagonist); PD-137337 (inhibitor); TP-680 (antagonist); PD-140723 (inhibitor); PD-137342 (inhibitor); CCK-8 (agonist); PD-138916 (inhibitor); Boc-Asp-Tyr(So3-)-Nle-Gly-Trp-Asp-Phe-NH2 (inhibitor); PD-135118 (inhibitor); H-Tyr-D-Ala-Gly-Phe-NH-NH-Trp-D-Nle-D-Asp-D-Phe-H (inhibitor); Bis(31/31')[[Cys(31), Nva(34)]NPY(27-36)-NH(2)] (antagonist); Tyr-D-Phe-Gly-Trp-NMeNle-Asp-Phe-NH2 (inhibitor); Tyr-D-Phe-Gly-Trp-Nle-Asp-Phe-NH2 (inhibitor); Tyr-D-Ala-Gly-D-Trp-Nle-Asp-Phe-NH2 (inhibitor); Tyr-D-Ala-Gly-D-Trp-NMeNle-Asp-Phe-NH2 (inhibitor); Tyr-D-Nle-Gly-Trp-Nle-Asp-Phe-NH2 (inhibitor); Tyr-D-Phe-Gly-D-Trp-Nle-Asp-Phe-NH2 (inhibitor); Tyr-D-Nle-Gly-D-Trp-NMeNle-Asp-Phe-NH2 (inhibitor); H-Tyr-D-Ala-Gly-Phe-NH-NH-Phe-Asp-Nle-D-Trp-H (inhibitor); H-Tyr-D-Ala-Gly-Phe-NH-NH-Phe-Asp-Nle-Trp-Boc (inhibitor); Tyr-D-Ala-Gly-Phe-NH-NH-Phe-Asp-NMeNle-D-Trp-Boc (inhibitor); Tyr-D-Ala-Gly-Trp-NMeNle-Asp-Phe-NH2 (inhibitor)
Investigative: Tyr-D-Phe-Gly-D-Trp-NMeNle-Asp-Phe-NH2 (inhibitor); Tyr-D-Ala-Gly-Trp-Nle-Asp-Phe-NH2 (inhibitor); H-Tyr-D-Ala-Gly-Phe-NH-NH-D-Trp-Nle-Asp-Phe-H (inhibitor)
